GO term: neuregulin binding
Species: Macaca mulatta
Database: Gene Ontology annotations
Description: Binding to a neuregulin, a member of the EGF family of growth factors.
Identifier: GO:0038132
Parent terms: is a growth factor binding
Aspect: molecular function
Evidence codes: IBA biological aspect of ancestor; IEA electronic annotation

Genes annotated directly (5):
- ITGB4 (integrin subunit beta 4): contributes to, IEA
- ERBB3 (erb-b2 receptor tyrosine kinase 3): enables, IBA; IEA
- ITGB3 (integrin subunit beta 3): contributes to, IEA
- ITGA6 (integrin subunit alpha 6): enables, IEA
- ITGAV (integrin subunit alpha V): contributes to, IEA
